Gene list: Long Hallux
Species: Homo sapiens
Database: Harmonizome dataset DisGeNET Gene-Phenotype Associations
Description: Increased length of the big toe. (Human Phenotype Ontology, HP_0001847)
Link: https://www.disgenet.org/browser/0/1/0/C1864375
Set type: phenotype
Association: gene-phenotype associations curated from genetic association studies
Measurement: genetic association by data aggregation from genome-wide association and other genetic association studies

Genes (7):
SMS PRKAR1A SCARF2 NPR2 GNE FIBP FLI1
